GO term: alpha DNA polymerase:primase complex
Species: Xenopus tropicalis
Database: Gene Ontology annotations
Description: A complex of four polypeptides, comprising large and small DNA polymerase alpha subunits and two primase subunits, which are capable of catalyzing the synthesis of an RNA primer on the lagging strand of replicating DNA and the subsequent synthesis of a small stretch of DNA. The smaller of the two primase subunits alone can catalyze oligoribonucleotide synthesis.
Identifier: GO:0005658
Synonyms: DNA polymerase alpha:primase complex; heterotetrameric polymerase alpha holoenzyme
Parent terms: is a DNA polymerase complex; is a nuclear DNA-directed RNA polymerase complex; part of nuclear replisome
Aspect: cellular component
Evidence codes: IBA biological aspect of ancestor; IEA electronic annotation

Genes annotated directly (4):
- prim2 (DNA primase subunit 2): part of, IEA
- pola2 (polymerase (DNA directed), alpha 2, accessory subunit): part of, IBA
- pola1 (polymerase (DNA directed), alpha 1, catalytic subunit): part of, IEA; IBA
- prim1 (DNA primase subunit 1): part of, IEA; IBA
